CYFIP1 (Homo sapiens): relations recorded in curated interaction databases

CYFIP1 interacts with A2M (IntAct) [PMID 32814053]; ABI1 (IntAct/BioGRID) [PMID 15048123, 26344197, 26496610, 27173435, 31980649, 35831314]; ABI2 (IntAct/DIP/BioGRID) [PMID 19363480, 21107423, 24357318, 24439376, 28514442, 33961781 and 1 more]; ACE2 (BioGRID) [PMID 36057605]; ACTA1 (HPRD) [PMID 9417078]; ACTB (BioGRID/HPRD) [PMID 9463375, 35271311, 35831314]; ACTC1 (BioGRID) [PMID 30890647]; ACTG1 (BioGRID) [PMID 35271311]; ACTR1B (BioGRID) [PMID 26344197]; AMZ1 (IntAct/BioGRID) [PMID 28514442, 33961781]; APBB1 (BioGRID) [PMID 16055720]; AR (BioGRID) [PMID 32814769]; ARF6 (BioGRID) [PMID 34079125]; ARHGAP12 (IntAct/BioGRID) [PMID 32203420, 33961781]; ARHGEF1 (BioGRID) [PMID 22863883]; ARX (IntAct/BioGRID) [PMID 26496610]; ATG16L1 (BioGRID) [PMID 37689310]; ATP2A2 (DIP) [PMID 24357318]; ATXN3 (BioGRID) [PMID 30455355]; BAIAP2 (IntAct/BioGRID/HPRD) [PMID 14676191, 26186194, 26496610, 33961781, 35271311]; BAP1 (BioGRID) [PMID 35446349]; BRK1 (IntAct/DIP/BioGRID) [PMID 19363480, 21107423, 24357318, 24439376, 33961781]; BZW2 (BioGRID) [PMID 26344197]; C11orf52 (BioGRID) [PMID 34079125]; C9orf78 (BioGRID) [PMID 35241646].
CYFIP1 interacts with CAMK2D (IntAct) [PMID 29426014]; CBLC (IntAct/BioGRID) [PMID 28514442, 33961781]; CCDC6 (BioGRID) [PMID 32062451]; CCNF (BioGRID) [PMID 36114006]; CDC42 (BioGRID/HPRD) [PMID 14676191, 31871319]; CDH23 (IntAct/BioGRID) [PMID 27173435]; CDIPT (DIP) [PMID 24357318]; CEP192 (IntAct) [PMID 35709258]; CEP63 (IntAct) [PMID 35709258]; CFTR (IntAct) [PMID 31324722, 36012204]; CGAS (BioGRID) [PMID 30471916]; CGB2 (IntAct/BioGRID) [PMID 28514442, 33961781]; CLUH (BioGRID) [PMID 22863883]; COPS5 (BioGRID) [PMID 31950832]; CSNK1A1 (BioGRID) [PMID 27684187]; CSNK1G3 (BioGRID) [PMID 35271311]; CTNNA1 (BioGRID) [PMID 37381005]; CTNNB1 (BioGRID) [PMID 27684187]; CUL3 (BioGRID) [PMID 35563538]; CUL4A (BioGRID) [PMID 32235678]; CUL9 (BioGRID) [PMID 31343991]; CYFIP2 (IntAct/BioGRID/HPRD) [PMID 11438699, 14676191, 35831314]; CYLD (BioGRID) [PMID 31067453]; DCTN1 (BioGRID) [PMID 26344197]; DNM1 (HPRD) [PMID 9463375].
CYFIP1 interacts with DOCK7 (HPRD) [PMID 14676191]; DOT1L (BioGRID) [PMID 35850772]; DST (DIP) [PMID 24357318]; DTNBP1 (IntAct/BioGRID) [PMID 26186194, 28514442]; EFHC2 (IntAct/BioGRID) [PMID 24722188]; EFTUD2 (IntAct/BioGRID) [PMID 21988832, 28515276]; EGFR (IntAct/BioGRID) [PMID 35384245]; EIF4E (IntAct) [PMID 18805096]; EIF4EBP1 (IntAct) [PMID 18805096]; EIF4G1 (BioGRID) [PMID 35831314]; EPHA7 (IntAct/BioGRID) [PMID 35384245]; EPHB2 (IntAct/BioGRID) [PMID 35384245]; EPS8L1 (BioGRID) [PMID 33961781]; ESR1 (IntAct/BioGRID) [PMID 31527615]; ESR2 (BioGRID) [PMID 29509190]; EZH2 (BioGRID) [PMID 36517590]; EZR (IntAct/BioGRID) [PMID 29568061]; FKBPL (IntAct) [PMID 25036637]; FMR1 (IntAct/BioGRID/HPRD) [PMID 11438699]; FNBP1L (BioGRID) [PMID 26344197]; FNTB (BioGRID) [PMID 26344197]; FXR1 (BioGRID/HPRD) [PMID 11438699]; FXR2 (BioGRID/HPRD) [PMID 11438699]; GAS7 (IntAct/BioGRID) [PMID 16055720]; GNB1 (IntAct/BioGRID) [PMID 21988832].
CYFIP1 interacts with HECW2 (BioGRID) [PMID 24163370]; HRAS (BioGRID) [PMID 30442766]; HSPA8 (IntAct/BioGRID/HPRD) [PMID 9463375, 29568061, 32687490, 35831314]; IKBIP (IntAct/BioGRID) [PMID 28514442]; INSIG2 (BioGRID) [PMID 32322062]; KCTD20 (HPRD) [PMID 14676191]; KDF1 (BioGRID) [PMID 32239614]; KIF1B (IntAct) [PMID 32814053]; KLF11 (IntAct) [PMID 32814053]; KRAS (BioGRID) [PMID 30442766, 34079125]; KRT18 (DIP) [PMID 24357318]; KRT19 (DIP) [PMID 24357318]; KRT8 (DIP) [PMID 24357318]; LAMP1 (BioGRID) [PMID 34079125]; LARP7 (BioGRID) [PMID 26725010]; LCP1 (DIP) [PMID 24357318]; LGALS9 (BioGRID) [PMID 31995728]; LHX4 (BioGRID) [PMID 26186194]; LIMA1 (IntAct/DIP/BioGRID) [PMID 24357318, 26496610]; LRRK2 (IntAct) [PMID 24725412, 31046837]; LYN (BioGRID) [PMID 34079125, 36736316]; MAP1LC3B (BioGRID) [PMID 33545068]; MARK4 (IntAct/BioGRID) [PMID 14676191]; MECOM (BioGRID) [PMID 30462309]; MECP2 (IntAct) [PMID 32814053].
CYFIP1 interacts with MEN1 (BioGRID) [PMID 35850772]; MEOX1 (IntAct/BioGRID) [PMID 24722188]; MKRN2 (BioGRID) [PMID 32460013]; MLF2 (IntAct) [PMID 25036637]; MOB3C (BioGRID) [PMID 37536630]; MTCL1 (HPRD) [PMID 14676191]; MYBBP1A (HPRD) [PMID 14676191]; MYC (BioGRID) [PMID 29467282]; MYH9 (BioGRID) [PMID 35831314]; MYO16 (IntAct/BioGRID) [PMID 21946561]; MYO18A (DIP) [PMID 24357318]; NCK1 (BioGRID) [PMID 33961781]; NCK2 (IntAct/BioGRID) [PMID 26186194, 28514442, 33961781]; NCKAP1 (IntAct/DIP/BioGRID/HPRD) [PMID 9463375, 15294869, 15296760, 19363480, 21107423, 22863883 and 7 more]; NCKAP1L (BioGRID) [PMID 26344197]; NCL (BioGRID/HPRD) [PMID 11438699]; NEFL (IntAct) [PMID 32814053]; NHSL1 (DIP) [PMID 24357318]; NHSL2 (IntAct/BioGRID) [PMID 28514442, 33961781]; NHSL3 (BioGRID) [PMID 33961781]; NLGN1 (IntAct) [PMID 24439376]; NPM1 (BioGRID) [PMID 35271311]; NR3C1 (BioGRID) [PMID 31182584]; NRAS (BioGRID) [PMID 30442766]; NTRK1 (BioGRID) [PMID 25921289].
CYFIP1 interacts with NYAP1 (BioGRID) [PMID 21946561]; NYAP2 (BioGRID) [PMID 21946561]; PCDH10 (IntAct) [PMID 24439376]; PCDH17 (IntAct) [PMID 24439376]; PCGF1 (IntAct/BioGRID) [PMID 27505670]; PCM1 (BioGRID) [PMID 32062451]; PCNA (IntAct/BioGRID) [PMID 26496610]; PFN1 (BioGRID) [PMID 34079125, 35271311]; PFN2 (BioGRID/HPRD) [PMID 9463375, 35831314]; PIH1D1 (BioGRID) [PMID 28515276]; PIK3C2A (DIP) [PMID 24357318]; PLEKHA4 (BioGRID) [PMID 31091453]; PNMA1 (HPRD) [PMID 14676191]; PNMA2 (HPRD) [PMID 14676191]; PPP1CC (IntAct/BioGRID) [PMID 21382349]; PPP2CB (HPRD) [PMID 14676191]; PPP2R1A (HPRD) [PMID 14676191]; PRDM16 (BioGRID) [PMID 30462309]; PRKCI (HPRD) [PMID 14676191]; PRKN (BioGRID) [PMID 35509820]; PRPF40A (BioGRID) [PMID 16055720]; PSMD2 (IntAct) [PMID 25036637]; PTPN7 (BioGRID) [PMID 28675297]; PTPRA (BioGRID) [PMID 32062451]; RAB35 (BioGRID) [PMID 34079125].
CYFIP1 interacts with RAC1 (IntAct/DIP/BioGRID/HPRD) [PMID 9417078, 19363480, 21107423, 31871319]; RAC2 (BioGRID) [PMID 31871319]; RAC3 (BioGRID) [PMID 31871319]; RAMP3 (HPRD) [PMID 14676191]; RARA (BioGRID) [PMID 35271311]; RET (BioGRID) [PMID 32062451]; RFX6 (IntAct/BioGRID) [PMID 21988832]; RHOA (BioGRID) [PMID 31871319]; RHOB (BioGRID) [PMID 34079125]; RHOD (BioGRID) [PMID 31871319]; RHOF (BioGRID) [PMID 31871319]; RHOG (BioGRID) [PMID 31871319]; RHOH (BioGRID) [PMID 31871319]; RHOJ (BioGRID) [PMID 31871319]; RHOU (BioGRID) [PMID 31871319]; RHOV (BioGRID) [PMID 31871319]; RND2 (BioGRID) [PMID 31871319]; RNF144A (BioGRID) [PMID 29212245]; RNF4 (BioGRID) [PMID 29180619]; RNF41 (HPRD) [PMID 14676191]; ROCK2 (BioGRID/HPRD) [PMID 9463375, 35831314]; RUFY1 (BioGRID) [PMID 36282215]; RYK (BioGRID) [PMID 21875946]; SCTR (IntAct/BioGRID) [PMID 21988832]; SLC1A3 (BioGRID) [PMID 35271311].
CYFIP1 interacts with SMARCA4 (HPRD) [PMID 14676191]; SNCA (BioGRID) [PMID 36634849]; SPRED1 (IntAct) [PMID 32814053]; SRC (BioGRID) [PMID 36736316]; STAU1 (BioGRID) [PMID 30948266]; STIP1 (BioGRID) [PMID 33239621]; STK4 (BioGRID) [PMID 35831314]; SYN1 (HPRD) [PMID 9463375]; SYN2 (HPRD) [PMID 9463375]; TCERG1 (BioGRID) [PMID 16055720]; TEC (BioGRID) [PMID 36736316]; TERF1 (BioGRID) [PMID 20811636]; TERF2 (BioGRID) [PMID 20811636]; TGOLN2 (IntAct/BioGRID) [PMID 29568061]; TIMM50 (IntAct/DIP/BioGRID) [PMID 24357318, 28514442]; TIPARP (BioGRID) [PMID 35439318]; TMEM17 (IntAct/BioGRID) [PMID 26638075]; TPT1 (BioGRID) [PMID 28846114]; TRIM25 (BioGRID) [PMID 29117863]; TRIM28 (BioGRID) [PMID 29955894]; TRIM67 (BioGRID) [PMID 36215168]; TRIP10 (BioGRID) [PMID 26344197]; UBE3A (BioGRID) [PMID 35831314]; UBXN11 (BioGRID) [PMID 26186194]; USP7 (HPRD) [PMID 14676191].
CYFIP1 interacts with USP9X (HPRD) [PMID 14676191]; VASP (BioGRID) [PMID 34079125]; VIRMA (BioGRID) [PMID 29507755]; WASF1 (IntAct/DIP/BioGRID) [PMID 19363480, 21107423, 21946561, 24357318, 24439376, 26344197 and 2 more]; WASF2 (IntAct/DIP/BioGRID) [PMID 21107423, 24357318, 26344197, 35271311, 35831314]; WASF3 (IntAct/DIP/BioGRID) [PMID 24357318, 28514442, 33961781]; WFS1 (IntAct) [PMID 32814053]; WWOX (BioGRID) [PMID 24550385, 30619736]; WWP2 (BioGRID) [PMID 31048545]; YAP1 (BioGRID) [PMID 25796446]; YES1 (BioGRID) [PMID 36736316]; YWHAB (BioGRID) [PMID 35271311]; YWHAG (IntAct/BioGRID) [PMID 17353931, 35271311]; YWHAH (IntAct/BioGRID/HPRD) [PMID 14676191]; YWHAZ (IntAct/BioGRID/HPRD) [PMID 14676191]; ZDHHC5 (IntAct) [PMID 31402609]; ZNF511 (IntAct/BioGRID) [PMID 26186194, 28514442, 33961781]; ZNF746 (BioGRID) [PMID 25315684]; ZRANB1 (BioGRID) [PMID 33853758, 35944360].
CYFIP1 is in a complex with ABI1 (CORUM) [PMID 15070726]; ABI3 (CORUM) [PMID 28978070]; ACTB (CORUM) [PMID 9463375]; BRK1 (CORUM) [PMID 15070726]; DNM1 (CORUM) [PMID 9463375]; EIF4E (IntAct) [PMID 14681455, 18805096, 26013047]; FMR1 (IntAct) [PMID 14681455, 18805096, 26013047]; HSPA8 (CORUM) [PMID 9463375]; NCKAP1 (CORUM) [PMID 9463375, 15070726]; PFN2 (CORUM) [PMID 9463375]; ROCK2 (CORUM) [PMID 9463375]; SYN1 (CORUM) [PMID 9463375]; SYN2 (CORUM) [PMID 9463375]; WASF2 (CORUM) [PMID 15070726, 28978070].